# Galactose oxidase/kelch, beta-propeller

Organism: Homo sapiens
Source: Harmonizome dataset InterPro Predicted Protein Domain Annotations
Set type: protein domain
Association: protein-protein domain associations by sequence similarity to domain signatures
Measurement: association by computational motif search

Genes (11):
- ATRN (attractin)
- HCFC2 (host cell factor C2)
- KLHDC8A (kelch domain containing 8A)
- KLHDC9 (kelch domain containing 9)
- KLHL17 (kelch like family member 17)
- KLHL27 (kelch like family member 27)
- KLHL28 (kelch like family member 28)
- KLHL8 (kelch like family member 8)
- MKLN1 (muskelin 1)
- RAG2 (recombination activating 2)
- WDR6 (WD repeat domain 6)

Link: https://www.ebi.ac.uk/interpro/entry/IPR011043
